# Fibroblast, Heart

Organism: Mus musculus
Source: CellMarker 2.0
Tissue: Heart
Condition: normal

Marker genes (40):
- Acta2 (actin alpha 2, smooth muscle, aorta): experiment (PMID 32972203)
- Atxn1 (ataxin 1): reported as Sca1; experiment (PMID 32972203)
- Bgn (biglycan): experiment (PMID 35222420)
- Cdh11 (cadherin 11): experiment (PMID 32164890)
- Ckap4 (cytoskeleton-associated protein 4): review (PMID 30760918)
- Col15a1 (collagen, type XV, alpha 1): experiment (PMID 32717063)
- Col1a1 (collagen, type I, alpha 1): experiment (PMID 32724455)
- Col1a2 (collagen, type I, alpha 2): experiment (PMID 29386203)
- Col3a1 (collagen, type III, alpha 1): experiment (PMID 32717063)
- Comp (cartilage oligomeric matrix protein): experiment (PMID 32972203)
- Cthrc1 (collagen triple helix repeat containing 1): experiment (PMID 32972203)
- Ctrc1: experiment (PMID 35325060)
- Dcn (decorin): experiment (PMID 35222420)
- Ddah1 (dimethylarginine dimethylaminohydrolase 1): experiment (PMID 32972203)
- Ddr2 (discoidin domain receptor family, member 2): experiment (PMID 30912746, 31246945, 32478206, 32972203)
- Fbln2 (fibulin 2): experiment (PMID 29386203)
- Fmod (fibromodulin): experiment (PMID 32972203)
- Fn1 (fibronectin 1): experiment (PMID 35325060)
- Fstl1 (follistatin-like 1): experiment (PMID 29386203)
- GFP: experiment (PMID 30912746)
- Gpx3 (glutathione peroxidase 3): experiment (PMID 32717063)
- Gsn (gelsolin): experiment (PMID 29386203)
- Lox (lysyl oxidase): experiment (PMID 32972203)
- Loxl1 (lysyl oxidase-like 1): experiment (PMID 32717063)
- Mefsk-4: review (PMID 31504244)
- Mmp2 (matrix metallopeptidase 2): experiment (PMID 29386203)
- P4hb (prolyl 4-hydroxylase, beta polypeptide): experiment (PMID 32972203)
- Pdgfr-α: review (PMID 31504244)
- Pdgfra (platelet derived growth factor receptor, alpha polypeptide): experiment (PMID 30912746)
- Pdgfra-GFP: experiment (PMID 30912746)
- Pdgfrα: experiment (PMID 32972203)
- Pgp1: experiment (PMID 32972203)
- Postn (periostin, osteoblast specific factor): experiment (PMID 35325060)
- Ptn (pleiotrophin): experiment (PMID 32972203)
- Sparc (secreted acidic cysteine rich glycoprotein): experiment (PMID 32717063)
- Spon2 (spondin 2, extracellular matrix protein): experiment (PMID 32521264)
- Tcf21 (transcription factor 21): experiment (PMID 30912746, 32521264, 32972203)
- Thy1 (thymus cell antigen 1, theta): review (PMID 31504244)
- Tnnt2 (troponin T2, cardiac): reported as cTnT; experiment (PMID 31285764, 32724455)
- Vim (vimentin): experiment (PMID 32717063)

Cell Ontology: CL:0000057
Papers: Developmental heterogeneity of cardiac fibroblasts does not predict pathological proliferation and activation. Circulation research 2014 (PMID 25037571) | Single-Cell Sequencing of the Healthy and Diseased Heart Reveals Cytoskeleton-Associated Protein 4 as a New Modulator of Fibroblasts Activation. Circulation 2018 (PMID 29386203) | Emerging approaches and technologies in transplantation: the potential game changers. Cellular & molecular immunology 2019 (PMID 30760918) | Single-cell expression profiling reveals dynamic flux of cardiac stromal, vascular and immune cells in health and injury. eLife 2019 (PMID 30912746) | Mouse HSA+ immature cardiomyocytes persist in the adult heart and expand after ischemic injury. PLoS biology 2019 (PMID 31246945) | Regulatory T-cells regulate neonatal heart regeneration by potentiating cardiomyocyte proliferation in a paracrine manner. Theranostics 2019 (PMID 31285764) | Novel technique for the simultaneous isolation of cardiac fibroblasts and epicardial stromal cells from the infarcted murine heart. Cardiovascular research 2019 (PMID 31504244) | Stem Cell-Derived Cardiomyocytes and Beta-Adrenergic Receptor Blockade in Duchenne Muscular Dystrophy Cardiomyopathy. Journal of the American College of Cardiology 2020 (PMID 32164890)
